chorioamnionitis
Mus musculus, Alliance of Genome Resources disease annotations

A placenta disease that is an inflammation of the fetal membranes (amnion and chorion) due to a bacterial infection.

Identifier: DOID:0050697
Synonyms: amnionitides; amnionitis; chorioamnionitides
Parent terms: is a placenta disease; is a Fetal Diseases; is a Fetal Membranes, Premature Rupture
Evidence codes: IEA electronic annotation

Associated genes (9):
- Ager (advanced glycosylation end product-specific receptor): marker via orthology, IEA based on AGER (Hsa)
- Mmp9 (matrix metallopeptidase 9): marker via orthology, IEA based on MMP9 (Hsa)
- Mbl2 (mannose-binding lectin (protein C) 2): implicated via orthology, IEA based on MBL2 (Hsa)
- Tnf (tumor necrosis factor): implicated via orthology, IEA based on TNF (Hsa)
- Lta (lymphotoxin A): implicated via orthology, IEA based on LTA (Hsa)
- Trem1 (triggering receptor expressed on myeloid cells 1): marker via orthology, IEA based on TREM1 (Hsa)
- Il6 (interleukin 6): marker via orthology, IEA based on IL6 (Hsa)
- Fas (Fas cell surface death receptor): marker via orthology, IEA based on FAS (Hsa)
- Tgfb1 (transforming growth factor, beta 1): marker via orthology, IEA based on TGFB1 (Hsa)
